# MKX (mohawk homeobox)

Organism: Homo sapiens
Source: ChEA3 tissue library, brain
Content: genes co-expressed with the factor in samples of this tissue

Co-expressed genes (300):
SV2B, FRMPD4, NAPB, RGS4, TMOD2, KCNC2, IPCEF1, KCNS2, HLF, GLS, RXFP1, GABRB2, PRKAR1A, GRIN2A, VSNL1, PRKACB, NEGR1, KCNH1, CADM2, CBLN2, EPS15, KCNA2, MEF2C, SERTM1, MYO5A,
YWHAG, KCNQ5, CHN1, ATRNL1, GABRA1, RAB3C, CALM1, SERPINI1, PREPL, KCTD16, CNTN1, HCN1, KCNMA1, NAP1L2, PEX5L, SCN2A, DNAJC6, CREG2, RGS7BP, LONRF2, AK5, HSPA12A, SPTBN1, ATP9A, ZNF365,
REPS2, CCDC85A, SPARCL1, KRT222, C11orf87, CHL1, STXBP5, VSTM2A, DCLK1, SYT1, GABRG2, NLK, GRM5, TRHDE, PIK3R1, SNAP25, SLC4A10, GDA, SORL1, CHIC1, PRKCB, ADAM22, CPEB3, ARHGEF12, LMBRD2,
NALCN, SGTB, KIF5C, ARHGAP20, SCN8A, NECAB1, SYT16, AKAP11, PPP3R1, OPCML, MOAP1, DLGAP1, HTR2A, PNMA2, HS6ST3, FBXW7, UHMK1, ANK2, NRXN1, RNF11, UNC13A, STXBP5L, SCN1A, GABARAPL1, DNM3,
OXR1, NSF, SLC24A2, PLCB1, ITPR1, RTN3, THRB, KCNH5, FRRS1L, CDK14, C1orf115, PRKCE, AJAP1, NR3C2, RAB6B, TAFA2, DIRAS2, SERINC1, MYRIP, YWHAH, DOCK3, SLC2A13, HIVEP2, GABRA4, SGIP1,
ANXA6, LRFN5, MAP1A, TMX4, ST8SIA3, PJA2, BRINP2, PTPRT, XK, GUCY1A2, LDB2, OTOGL, RAPGEF4, C1QL3, IDS, ATP2B2, SYN2, ATXN1, FMN1, RCAN2, MBNL2, ATP6V1C1, RTN4, TLN2, NRN1,
ATP6V1A, SPTAN1, GUCY1B1, KIAA1549L, RGS7, DLG2, NDFIP1, RAB27B, RASGRF2, LMO3, OPTN, SHC3, HPCAL4, PAFAH1B1, TMEM132D, RAB6A, CMTM4, PHF24, CHRM3, ARFGEF3, MICU3, TRIM2, ARHGEF9, SYT11, MFSD6,
ZNF25, LRRK2, GPRASP1, CAMK2A, PPP3CB, PAK1, ATP8A2, INPP4A, SLC8A1, SVOP, MRTFB, PLPPR4, NDFIP2, PRNP, ATP1B1, DOK6, JAKMIP1, FAM169A, SMARCA2, SAMD12, BTBD8, MAPK10, NPTN, RIMS3, VXN,
GLT1D1, LNX1, BMPR2, PTER, SYT13, SLC60A1, PSD3, CALM3, ATP2A2, TLCD4, SLC9A6, SMIM43, UNC13C, PDP1, RIMS1, CYRIA, GPR179, SLC7A14, SULT4A1, RORB, CBLN4, LSAMP, RBFOX1, KCNB1, NAP1L3,
ERICH3, ZDHHC23, KCNA1, EFR3A, MAP2K4, GLRA3, CTNNA2, WI2-1896O14.1, NR1D2, ACSL6, WIF1, ASTN1, GRIA2, TAFA1, SNAP91, ENC1, TRIM37, EPB41L3, CLCN4, RAPGEF5, DCAF6, TACC1, MYCBP2, CDKL5, SOWAHB,
SHISAL1, PTPN11, CLASP2, SLC1A1, CLSTN2, HERC1, CACNB4, GABRA2, ZNF483, PPP2R2C, NCEH1, IGIP, GPR61, B3GALT2, BRINP1, NAP1L5, ARPP19, PURA, SYP, KALRN, GABRG1, C1orf216, RAP2A, G3BP2, VPS13D,
LNPEP, CDC50A, STEAP2, FREM3, DNAJB14, MAPK1, ARHGAP26, BTBD1, SCN3B, KIAA0319, CLIP4, PRUNE2, MAP3K5, ATP2B1, LMO4, ZYG11B, PI4KA, CLTC, RAB11FIP4, KIF3A, MAP2, NCOA7, OLFM1, HTR5A, PPM1A
